# PMC8113295-204 2021 3024 MOESM2 ESM.xlsx-up DEGs overlap-Gene ID

Organism: Homo sapiens
Source: Enrichr library Rummagene signatures
Set type: gene sets mined from supplementary tables of open-access papers
Resource: https://rummagene.com/

Labelled up (357):
A2M, ABCA8, ABCB11, ABCG1, ABHD6, ACE, ACHE, ACTG2, ACTN2, ADGRG1, ADGRG3, AIFM2, AKR1C1, AKR1C2, AKR1C3, AKR1C4, ALDOC, AMIGO2, AMY1A, AMY1B, AMY1C, AMY2A, AMY2B, ANXA1, ANXA2,
ANXA2P2, APBA1, APOE, APP, ARID5B, ARIH1, ASAH1, ASCL1, ASNS, ATP1B1, ATP2C1, ATP6AP1, AXL, B3GAT1, B4GALT5, BBOX1, BDNF, BLCAP, BNIP3L, BUB1B-PAK6, C1R, CA2, CACNA1B, CAMK2B, CAMSAP2,
CARMIL1, CASK, CBX4, CCL2, CCNG2, CD44, CD8A, CDH10, CDH11, CDH8, CFLAR, CHIC2, CHMP2B, CHRNA4, CHRNB2, CLEC4A, CLK1, CLTC, CLU, CNN1, CNOT4, CNTN1, COL16A1, COL1A1, COL1A2,
COL5A1, COL5A2, CREBRF, CREG1, CRIM1, CRY1, CRYAB, CSF1, CSRP1, CTSB, CTSS, CXCL12, CXCR4, CYP26B1, CYP2E1, DACH1, DCX, DEPTOR, DLG4, DMTF1, DNAJB6, DNAJB9, DNM1, DPP10, DUSP1,
DYNLT3, EBF1, EBF3, EDNRB, EEF1A2, EFNA1, EGF, EGFL6, ELAVL1, ELMOD1, EMP1, ENO2, EPHA8, EPHB6, EPHX1, EPS15, ERO1B, ETV1, FAM229B, FBXO11, FBXO32, FCHO1, FIG4, FLRT2, FNDC4,
FOXA1, FOXO3, FTH1, FUT1, GABARAPL1, GABARAPL3, GABBR1, GABRA2, GABRB3, GAD2, GAP43, GARRE1, GAS2, GATA2, GDPD5, GLIS3, GLRX, GNAI1, GNAI3, GNAO1, GNAQ, GOLGA2, GRB14, GRIA2, GRIA3,
GRIK4, GRIK5, GRIN1, GRIN2B, GRIN2D, GSK3B, HK1, HMGCR, HMGCS1, HSPA13, HSPB8, ID2, IFI44, IFNAR1, IGFBP3, IGFBP6, IL13RA2, INA, INPP1, INPP4B, ISL1, ITFG1, ITGA11, ITGB5, JAK1,
JAK2, JUNB, KAT2B, KCNA1, KCNF1, KCNK4, KCNK9, KCNQ3, KHDRBS3, KLHL24, KRT17, L1CAM, LEFTY2, LGALS1, LHX2, LMO1, LOXL1, LRRC3B, LRRFIP2, LUM, MAOA, MAOB, MAP1LC3A, MAP1LC3B, MAP1LC3B2,
MAP2, MAP6, MAPK9, MAPT, MAST2, MBNL2, MED21, MEF2C, MLLT11, MSMO1, MT3, MVP, MYL9, NCAM1, NCAN, NDRG1, NIPSNAP3A, NIPSNAP3B, NLGN1, NOS1, NPTX2, NR3C1, NR4A2, NR4A3, NRXN1,
NSG1, NTRK3, OLFML2A, P2RX3, P4HTM, PAFAH1B1, PAK6, PALMD, PAPPA, PDGFB, PDK4, PEG10, PEX3, PFKP, PHLDA1, PIK3CA, PINK1, PLA2G7, PLAU, PLP2, PLPPR4, POU4F2, PPARGC1A, PPIC, PPP1R13B,
PPP1R17, PRKACB, PRKCD, PRKCZ, PRKN, PROC, PRPH, PRUNE1, PRUNE2, PSENEN, PSMB9, PTPRM, RAB11FIP2, RAB1A, RAB31, RAB3B, RAPGEF2, RARA, RASSF5, RBFOX3, REEP5, RELN, RET, RGCC, RNPC3,
ROBO1, RRAGA, RTN2, RUFY3, RUNX1, S100A16, S100B, SAMHD1, SCN2A, SCN3A, SCN9A, SEC62, SEMA3A, SEMA6A, SGCB, SGK1, SH3BP5, SHB, SLC10A4, SLC16A7, SLC17A6, SLC1A3, SLC25A14, SLC25A27, SLC27A1,
SLC8A1, SLIT2, SNAP25, SNCA, SNURF, SOX4, SOX9, SPAG4, SPEN, SPP1, SPTSSB, SSBP2, SST, ST3GAL5, ST7, STMN2, STX1A, STX4, STXBP1, SULF1, SV2A, SYN1, SYNGR3, SYT4, TAGLN,
TARBP1, TBC1D30, TCF4, TERF2IP, TESK1, TF, TGFB2, TH, THEM4, THY1, TIMP2, TIMP3, TNC, TNFRSF9, TPM1, TRAK2, TRAPPC3, TRIB1, TRIB3, TRIM2, TUBA1A, TUBB2A, VAMP2, VAT1, VCAM1,
WFDC2, WNT4, WNT7B, XKR4, ZFAND2A, ZNF185, ZNF274

Study: PMC8113295
